Relations of Homo sapiens LGALS9C in curated interaction databases, through Pathway Commons

LGALS9C interacts with ABCC4 (IntAct/BioGRID) [PMID 26186194, 28514442, 33961781]; ANO6 (IntAct/BioGRID) [PMID 26186194, 28514442, 33961781]; APPL2 (BioGRID) [PMID 25814554]; ATG9A (IntAct/BioGRID) [PMID 26186194, 28514442, 33961781]; ATN1 (IntAct) [PMID 32814053]; ATP2B1 (BioGRID) [PMID 33961781]; ATP2B4 (IntAct/BioGRID) [PMID 26186194, 28514442, 33961781]; ATXN1 (IntAct) [PMID 32814053]; BACE2 (IntAct) [PMID 32814053]; BAG6 (IntAct) [PMID 32814053]; CASP6 (IntAct) [PMID 32814053]; CCK (IntAct) [PMID 32814053]; CD47 (IntAct/BioGRID) [PMID 26186194, 28514442]; CD58 (BioGRID) [PMID 26186194]; CD63 (BioGRID) [PMID 33961781]; CRYAA (IntAct) [PMID 32814053]; CYSRT1 (IntAct/BioGRID) [PMID 32296183]; DAB1 (IntAct/BioGRID) [PMID 25416956]; DAG1 (IntAct/BioGRID) [PMID 26186194, 28514442]; DCX (IntAct/BioGRID) [PMID 28514442, 33961781]; DHX16 (BioGRID) [PMID 33961781]; DNALI1 (IntAct) [PMID 32814053]; DNM2 (IntAct) [PMID 32814053]; DYNC1H1 (IntAct) [PMID 32814053]; F13A1 (IntAct) [PMID 32814053].
LGALS9C interacts with GFAP (IntAct) [PMID 32814053]; JPH3 (IntAct) [PMID 32814053]; KLF11 (IntAct) [PMID 32814053]; KLK6 (IntAct) [PMID 32814053]; KRTAP6-2 (IntAct/BioGRID) [PMID 32296183]; LAMP2 (IntAct) [PMID 32814053]; LGALS3 (IntAct/BioGRID) [PMID 26186194, 28514442, 33961781]; LGALS9 (IntAct/BioGRID) [PMID 26186194, 28514442, 33961781]; NDUFV2 (IntAct) [PMID 32814053]; NOS3 (IntAct) [PMID 32814053]; NUP58 (IntAct) [PMID 32814053]; PLSCR1 (IntAct/BioGRID) [PMID 25416956]; PRPF40A (IntAct) [PMID 32814053]; QARS1 (IntAct/BioGRID) [PMID 32296183]; RBPMS (IntAct/BioGRID) [PMID 25416956]; RRAGB (IntAct/BioGRID) [PMID 26186194, 28514442]; RRAGC (IntAct/BioGRID) [PMID 26186194, 28514442, 33961781]; SH3GLB1 (IntAct) [PMID 32814053]; SLC12A2 (IntAct/BioGRID) [PMID 26186194, 28514442, 33961781]; SLC12A4 (IntAct/BioGRID) [PMID 26186194, 28514442, 33961781]; SLC12A6 (IntAct/BioGRID) [PMID 26186194, 28514442, 33961781]; SLC12A7 (IntAct/BioGRID) [PMID 26186194, 28514442, 33961781]; SLC26A6 (IntAct/BioGRID) [PMID 26186194, 28514442]; SLC38A9 (IntAct/BioGRID) [PMID 26186194, 28514442, 33961781]; SLC4A2 (IntAct/BioGRID) [PMID 26186194, 28514442, 33961781].
LGALS9C interacts with SLC4A7 (IntAct/BioGRID) [PMID 26186194, 28514442, 33961781]; SLC7A1 (BioGRID) [PMID 33961781]; TARDBP (IntAct) [PMID 32814053]; TPM2 (IntAct/BioGRID) [PMID 28514442]; TSPAN3 (IntAct/BioGRID) [PMID 28514442, 33961781]; ZDHHC17 (IntAct/BioGRID) [PMID 24705354].